Organism: Mus musculus
Source: miEAA, GO Annotations indirect mature

microRNAs (1):
- mmu-miR-223-3p

microRNA set: gastrin receptor activity (GO:0015054)
